pethidine
Mus musculus, DrugCentral

Targets (4):
- Oprk1 (opioid receptor, kappa 1): pIC50 6.3; gpcr
- Sigmar1 (sigma non-opioid intracellular receptor 1): pIC50 6.3; gpcr
- Oprd1 (opioid receptor, delta 1): pIC50 6.3; gpcr
- Oprm1 (opioid receptor, mu 1): pIC50 6.3; gpcr
